# Ion Channel and Phorbal Esters Signaling Pathway

Organism: Mus musculus
Source: SMPDB, Enrichment Map gene sets
Note: members projected from human orthologs

Genes (5):
Ptk2b P2ry2 Plcg1 Prkcb Prkca

Identifier: SMP0120969
